Autodegradation of the E3 ubiquitin ligase COP1
Rattus norvegicus, Reactome, Enrichment Map gene sets

Identifier: R-RNO-349425.1
Note: members projected from human orthologs

Genes (39):
- Ubb (ubiquitin B)
- Psmc1 (proteasome 26S subunit, ATPase 1)
- Psmc2 (proteasome 26S subunit, ATPase 2)
- Psmb1 (proteasome 20S subunit beta 1)
- Ubbl1 (ubiquitin B like 1)
- Psmc4 (proteasome 26S subunit, ATPase 4)
- Psmd13 (proteasome 26S subunit, non-ATPase 13)
- Psmb3 (proteasome 20S subunit beta 3)
- Psmd2 (proteasome 26S subunit ubiquitin receptor, non-ATPase 2)
- Adrm1 (ADRM1 26S proteasome ubiquitin receptor)
- Psmd12 (proteasome 26S subunit, non-ATPase 12)
- Rps27a (ribosomal protein S27a)
- Psmd11 (proteasome 26S subunit, non-ATPase 11)
- Psmc3 (proteasome 26S subunit, ATPase 3)
- Psma5 (proteasome 20S subunit alpha 5)
- Psmb6l1 (proteasome 20S subunit beta 6 like 1)
- Psmc5 (proteasome 26S subunit, ATPase 5)
- Psmb4 (proteasome 20S subunit beta 4)
- Psma7 (proteasome 20S subunit alpha 7)
- Psmb6 (proteasome 20S subunit beta 6)
- Psmd3 (proteasome 26S subunit, non-ATPase 3)
- Psmd1 (proteasome 26S subunit, non-ATPase 1)
- Tp53 (tumor protein p53)
- Psmd8 (proteasome 26S subunit, non-ATPase 8)
- Psmd6 (proteasome 26S subunit, non-ATPase 6)
- Psmb5 (proteasome 20S subunit beta 5)
- Ubc (ubiquitin C)
- Psma4 (proteasome 20S subunit alpha 4)
- Cop1 (COP1, E3 ubiquitin ligase)
- Psmd14 (proteasome 26S subunit, non-ATPase 14)
- Psmb7 (proteasome 20S subunit beta 7)
- Psma3 (proteasome 20S subunit alpha 3)
- Psmc6 (proteasome 26S subunit, ATPase 6)
- Atm (ATM serine/threonine kinase)
- Psma6 (proteasome 20S subunit alpha 6)
- Psmd7 (proteasome 26S subunit, non-ATPase 7)
- Psma1 (proteasome 20S subunit alpha 1)
- Psma2 (proteasome 20S subunit alpha 2)
- Psmb2 (proteasome 20S subunit beta 2)
